Phenotype: RNA accumulation: increased (1,4-dithiothreitol)
Species: Saccharomyces cerevisiae S288C
Database: Saccharomyces Genome Database phenotype annotations
Parent terms: is a RNA accumulation: increased

Genes whose perturbation gives this phenotype (1):
- IRE1 (bifunctional endoribonuclease/protein kinase IRE1): null, classical genetics, ~1.2 fold downregulation of RPN4 mRNA compared to the 2-fold decrease observed in wt cells treated w PMID:36757110
